Organism: Homo sapiens
Source: Harmonizome dataset COMPARTMENTS Text-mining Protein Localization Evidence Scores
Set type: cellular component
Association: protein-cellular component associations from automated text-mining of biomedical literature
Measurement: association by text-mining

Genes (14):
INSR, INS, IDE, TMEM51, SORBS2, PRSS58, GRB14, SORBS1, PRSS1, PRSS3, IRS1, IGF1, CSH1, CSH2

Set: insulin receptor complex
A disulfide-bonded, heterotetrameric receptor complex. The alpha chains are entirely extracellular, while each beta chain has one transmembrane domain. The ligand binds to the alpha subunit extracellular domain and the kinase is associated with the beta subunit intracellular domain. (Gene Ontology, GO_0005899)
